Compound: NICLOSAMIDE
Species: Homo sapiens
Database: DGIdb

Targets (27):
- AHR (aryl hydrocarbon receptor): DTC
- APC (APC regulator of Wnt signaling pathway): JAX-CKB
- ATXN2 (ataxin 2): DTC
- CYP1A2 (cytochrome P450 family 1 subfamily A member 2): DTC
- CYP2C9 (cytochrome P450 family 2 subfamily C member 9): DTC
- CYP2D6 (cytochrome P450 family 2 subfamily D member 6 (gene/pseudogene)): DTC
- CYP3A4 (cytochrome P450 family 3 subfamily A member 4): DTC
- EHMT2 (euchromatic histone lysine methyltransferase 2): DTC
- FZD1 (frizzled class receptor 1): DTC
- GMNN (geminin DNA replication inhibitor): DTC
- GNAS (GNAS complex locus): DTC
- HIF1A (hypoxia inducible factor 1 subunit alpha): DTC
- IDH1 (isocitrate dehydrogenase (NADP(+)) 1): DTC
- KCNT1 (potassium sodium-activated channel subfamily T member 1): activator; GuideToPharmacology
- MAPT (microtubule associated protein tau): DTC
- MTOR (mechanistic target of rapamycin kinase): DTC
- NFE2L2 (NFE2 like bZIP transcription factor 2): DTC
- NPC1 (NPC intracellular cholesterol transporter 1): DTC
- PKM (pyruvate kinase M1/2): DTC
- RAB9A (RAB9A, member RAS oncogene family): DTC
- RXRA (retinoid X receptor alpha): DTC
- SMN1 (survival of motor neuron 1, telomeric): DTC
- SMN2 (survival of motor neuron 2, centromeric): DTC
- STAT3 (signal transducer and activator of transcription 3): DTC
- THPO (thrombopoietin): DTC
- TP53 (tumor protein p53): DTC
- TSHR (thyroid stimulating hormone receptor): DTC
